GO term: GTP cyclohydrolase I activity
Species: Schizosaccharomyces pombe
Database: Gene Ontology annotations
Description: Catalysis of the reaction: GTP + H2O = 7,8-dihydroneopterin 3'-triphosphate + formate + H+.
Identifier: GO:0003934
Parent terms: is a GTP cyclohydrolase activity
Aspect: molecular function
Evidence codes: IBA biological aspect of ancestor; IEA electronic annotation

Genes annotated directly (1):
- fol2 (GTP cyclohydrolase): enables, IEA; IBA
